GO term: branched-chain-amino-acid:2-oxoglutarate transaminase activity
Species: Dictyostelium discoideum
Database: Gene Ontology annotations
Description: Catalysis of the reaction: a branched-chain amino acid (L-leucine, L-isoleucine and L-valine) + 2-oxoglutarate = L-glutamate + a 2-oxocarboxylate derived from the branched-chain amino acid.
Identifier: GO:0004084
Synonyms: branched-chain amino acid aminotransferase activity; branched-chain-amino-acid transaminase activity
Parent terms: is a amino acid transaminase activity
Child terms with annotated genes: L-leucine:2-oxoglutarate transaminase activity (1); L-valine:2-oxoglutarate transaminase activity (1); L-isoleucine:2-oxoglutarate transaminase activity (1)
Aspect: molecular function
Evidence codes: IEA electronic annotation; ISS sequence or structural similarity

Genes annotated directly (1):
- bcaA (branched-chain amino acid aminotransferase): enables, IEA; ISS
